Disease: Microsatellite Instability
Species: Homo sapiens
Database: DisGeNET, all sources
UMLS: C0920269
Class: Cell or Molecular Dysfunction

Score 0.3 or more (15):
- ACVR2A (activin A receptor type 2A)
- BAX (BCL2 associated X, apoptosis regulator)
- BRAF (B-Raf proto-oncogene, serine/threonine kinase)
- MSH6 (mutS homolog 6)
- HDAC2 (histone deacetylase 2)
- MSH3 (mutS homolog 3)
- MTHFR (methylenetetrahydrofolate reductase)
- TARBP2 (TARBP2 subunit of RISC loading complex)
- TGFBR2 (transforming growth factor beta receptor 2)
- ARID1A (AT-rich interaction domain 1A)
- SETD2 (SET domain containing 2, histone lysine methyltransferase)
- XPO5 (exportin 5)
- MIR155 (microRNA 155)
- MIR21 (microRNA 21)
- MIR1273C (microRNA 1273c)
